Gene set: r4 basal plate
Species: Mus musculus (genes given as human orthologs)
Database: Harmonizome dataset Allen Brain Atlas Adult Mouse Brain Tissue Gene Expression Profiles
Set type: tissue
Association: gene-tissue associations by differential expression of gene across tissues
Measurement: gene expression by in situ hybridization

High expression (250):
INA, C1orf74, C10orf88, IRX2, ADAMDEC1, ZYX, KLC1, LDLRAP1, GMPPA, GRM8, STXBP1, MGAT5, VDAC1, SPMIP9, TSFM, AGAP3, SERINC3, CDH7, CDH23, TFRC, OSBPL6, SPOCK2, TMCC2, NAPG, GLP1R,
SIPA1L2, RGS6, COX14, MARK4, SLC8A3, SLC4A3, CLIC6, SNAP91, ATPSCKMT, DLAT, HGSNAT, TRAPPC2, ZNF384, RTN2, VPS37A, MFSD6, TAGLN3, MMACHC, EIF4G3, IQSEC1, STK11IP, MRAP2, CASP2, CHRM2, GFOD1,
NFASC, TNFRSF21, SYTL4, CDYL2, TSLIG3C, CDC42BPG, TUBA3E, PAFAH1B1, NDUFB9, COPE, HDX, ZFYVE9, KANK4, PPP2R1A, EMILIN2, UAP1, ARHGAP35, ACSL6, RAB30, TRIM8, TXNDC9, SLC38A4, CDAN1, ATP6V0E2, TLL1,
NOL6, FABP3, ACRBP, COQ7, MPND, TMEM65, SLC20A1, PGLYRP2, TMED4, ATP5MC3, APBA1, SPP1, ITGB5, PLG, GOT1, ATP2A2, FNDC10, AMIGO1, ZNF385B, FKBP3, HOXD9, KRT16, ACADM, CABP7, EFCAB11,
GPRC5B, NAA15, SCG3, GLCCI1, BPIFB1, ADAMTSL3, CCDC6, ESRRG, IQSEC3, TAS2R7, UBE2V1, COX6B1, VARS1, REEP5, COL27A1, PANX2, PDGFRL, PDCD1, MYOM3, GPHA2, BSG, LMNA, NKAIN1, SYN1, PRKDC,
RASGRF1, ETHE1, FAM168B, FBXO32, RNF115, CD53, STEAP4, VPS11, MTRFR, PGAM1, ABHD6, CRTAC1, SPRTN, GGCT, PSMD2, ELOF1, GLS, CUEDC2, ANTXR2, TOR1AIP2, SECTM1, FNDC8, PCMTD1, NHERF2, ENDOD1,
MAB21L3, ETV6, PRELID3B, ANLN, MIGA1, SF3A1, PICALM, EFR3B, WDR74, CENPQ, NDUFA12, SEC16B, ABCA7, SLC36A4, IMPG1, BAX, COX10, XPNPEP1, PPCS, VPS37C, NDUFB8, ZNF217, SLC7A2, DNAJB13, PIP4P1,
NOC3L, CLTA, QPRT, STX8, FANCD2OS, MRPS18B, MCM2, TCF19, PIAS4, SEMA3E, MAP1A, DBNL, ATP8A2, SNPH, BBLN, EMC9, PLEK2, NEU2, HSD17B2, SEZ6L2, DAZAP2, STEAP3, PKNOX1, HTT, TANC1,
PJA1, UTRN, LIPH, YTHDF2, GLE1, ZFAND2A, MFSD6L, LAMA1, HOXB13, SLC25A22, FASTKD4, SAMD11, ZFP36, RABEPK, ZMPSTE24, TAF13, BAZ2A, APLNR, CLRN3, ETNK1, GLTP, DRAM1, OCM, ARHGEF6, SLC5A2,
IL22RA1, KIAA1614, KGD4, SPTLC3, CSDC2, PAQR8, PPP4C, MTMR4, TBC1D9B, THUMPD1, SMS, TGFB1I1, NOP56, FGFR1, C9orf50, IL11RA, ST3GAL1, OMA1, TPD52L3, ANKRD33, METTL21C, RASSF6, CTSB, FAM199X, SCNN1G

Low expression (305):
RNF169, LRRC8B, LOC100132146, ZBTB37, TMOD4, SLC38A11, OR1Q1, UNC5D, ARHGEF39, GUF1, HERC6, S100A13, MEGF10, E2F5, RPE65, JADE3, PCDHA7, PRR15L, CTRB2, DLC1, ERBIN, AJAP1, TRIM45, PIGW, TAS2R31,
POSTN, MPP7, RNFT1, SYT5, SMARCAD1, PPP1R3B, OR10A2, INHBE, SERP2, MAP3K10, TERB2, MERTK, STAG3, GFER, OR1L6, SRSF11, CD177, CAMK1, SYCP1, AMPD1, CRY1, BAG4, SPIB, CCDC73, ITGB2,
KRT1, GNB4, NPAS2, IL18, FOXC1, OPN1SW, PCDHGA9, PAWR, DNAH10, CLRN1, CCDC175, FMN1, TRIM40, FKBP5, ADAM12, ZNF729, TNC, SEC14L3, CDC6, CNBP, TERB1, RUNX3, PTCHD3, PLPP5, LIAT1,
IL17RA, LAMC2, PAQR3, RIMS3, EPHA2, ADAP2, GZMA, PCDHGA4, SERPINB9, CATSPERD, AP1S3, HPGD, NR4A3, LYG2, UBTD1, GNAI1, TIGD5, POLE, ZDHHC2, MOS, ABCC4, TOB1, MRAS, LOXL4, MRO,
CELF3, RASL11A, GLIPR1L2, GMNC, RGSL1, SLC37A1, RAPH1, GAL3ST2, PTPN9, PSIP1, ZMAT1, CHST11, GRIA2, RDH11, TMEM91, CHMP6, KRT4, NWD2, FMO2, H2AC4, CST5, CELF5, GKN2, TJP1, RYBP,
THOC1, FAM110D, CD3D, DLX4, SNRNP40, CACNA1S, PCDHGA8, ZNF286A, ASIC2, SRSF10, TTPAL, SIX5, OR10J5, PSME2, DOCK4, CLDN17, EN2, DSCAML1, SYT16, VRK1, FSTL4, ARHGEF26, NQO1, GPM6A, ASTN1,
PCK1, FGF17, H2BC17, TMPRSS11E, PCDHGB1, LYPD8, DHTKD1, DRP2, MYO3A, ADORA2A, PTPN2, TOM1L1, IGFBP1, ACOT1, CACNA1G, PCDHGA7, TIPARP, TDP1, SCUBE2, CPB1, INS, QSOX2, GCM2, PPP1R17, HNRNPH3,
IL18RAP, RFC5, CTNND2, CIMIP4, RMDN3, HDDC3, C8orf76, LEPR, THEMIS, OAS2, OR2T6, FYB2, RTP2, EOMES, TAAR9, SKA1, ELP4, CCNC, TTLL8, MAN2B2, CENPK, RGS13, NWD1, RAB8B, SCML4,
C2CD4C, PROS1, CLK4, MPL, SLFN12L, C11orf91, TRMT13, GNAI2, MMP14, CUZD1, COMMD1, RAG1, ZNF91, PCDHA4, PCDHGA10, GRIA1, NUP35, FBXL3, CLDN19, PTOV1, KIF11, AFP, STK17B, LPCAT3, GLDC,
SRA1, LIMD2, ZBTB6, CHD1, STK32B, ELMO2, NOL4, BDH2, POLR1F, SPMIP8, IFI16, MSN, ITGAL, ADRA2B, AQP2, H2BW2, SHISA7, NECAB1, ERO1B, CD200R1L, ITGB6, PRAG1, ACAP3, PREX2, KLF5,
DNAH1, AKAP8L, FADS2, EID1, LYPD5, PCDH8, DLG2, MAN2B1, FCN1, OSBPL11, SHROOM4, PDZRN4, EXD1, OR8I2, DCLRE1A, C1orf56, RHPN2, AP3D1, GDPD2, TNRC18, GPR26, COCH, PCDHGC4, IL27RA, RIPOR2,
LSM6, QPCTL, CBFB, PTPRO, PCDHGA5, SRSF7, ITGB8, IRF1, CMIP, HECTD4, DOT1L, ACTRT3, PCMTD2, RAB28, SLC22A16, ITGBL1, FAM91A1, TSSK2, OPTC, CXADR, GAL3ST3, NCF2, CA11, CAMK2A, MORF4L2,
GPI, PRRG3, SMC1B, LDHA, GATA5
